Organism: Drosophila melanogaster
Source: Gene Ontology annotations
Aspect: biological process
Evidence codes: IMP mutant phenotype

Genes annotated directly (4):
- Atpalpha (Na pump alpha subunit): involved in, IMP PMID:19455355
- ben (bendless): involved in, IMP PMID:6808394
- nAChRalpha7 (nicotinic Acetylcholine Receptor alpha7): involved in, IMP PMID:16494528; IMP PMID:6699687
- shakB (shaking B): involved in, IMP PMID:2127576

Further genes annotated to more specific terms (1):
acj6

GO term: jump response
The sudden, usually upward, movement off the ground or other surface through sudden muscular effort in the legs, following exposure to an external stimulus.
Identifier: GO:0007630
Parent terms: is a adult locomotory behavior
Child terms with annotated genes: chemosensory jump behavior (1)
